Organism: Homo sapiens
Source: Harmonizome
Gene-disease associations sourced from curated repositories, GWAS catalogues, animal models and the scientific literature

MMP19, MYCBP2 (Optic Disc Structural Anomaly)
CHM (Choroidal Dystrophy)
ADRB2, CRISPLD2, S100A8, S100A9, TLR4 (Bakers' Asthma)
CD274 (Recurrent Classic Hodgkin Lymphoma)
NT5E (Psychogenic Voice Disorder)
CTLA4 (Mesothelioma Malignant Recurrent)
BMP1, PGPEP1, PRCP (Phencyclidine/Arylcyclohexylamine Abuse)
GJB2, SOX11 (Fullness Of Paranasal Tissue; Increased bulk of tissue alongside the nose. The fullness can be caused by both bony and soft tissues. (Human Phenotype Ontology, HP_0012812))
ESR1 (Right-Sided Breast Neoplasms)
EZH2, NF2, PAX8, PTN (Ovarian Serous Tumor)
CD274, CTLA4, ENO1, GH1, TBX19 (Lymphocytic Hypopituitarism)
AKT1, ST3GAL5, USP9X (Depigmentation/Hyperpigmentation Of Skin)
LAT2, NPL, PITX1, TAPBP (Acute Diarrhea; A diarrhea that is of rapid onset and course characterized by frequent loose or liquid bowel movements. Acute diarrhea is a common cause of death in developing countries and the second most common cause of infant deaths worldwide. (Human Disease Ontology, DOID_0050140))
MMP2 (Ankylosis Of Feet Small Joints)
BCOR, CCNB3, GPS2, KMT2B, KMT2D (Spindle Cell Sarcoma; A sarcoma that results_in cells that are spindle-shaped. They are usually resistant to radiation therapy. (Human Disease Ontology, DOID_4235))
SCO2, TYMP (Mitochondrial Neurogastrointestinal Encephalomyopathy Syndrome)
CEBPA, HDAC1 (Recurrent Dedifferentiated Liposarcoma)
PMS2 (Primary Supratentorial Neoplasms)
CREBBP, EP300, GLI1 (Radial Deviation Of Thumb Terminal Phalanx)
TP53 (Noninvasive Carcinoma Ex Pleomorphic Adenoma)
F5, PC (Heterozygous Prothrombin G20210A Mutation)
CTNNB1 (Ghost Cell Odontogenic Carcinoma)
CTNNB1 (Salivary Gland Squamous Cell Carcinoma)
FLVCR2, TTLL5 (Encephaloclastic Proliferative Vasculopathy)
SLC33A1 (Congenital Cataracts, Hearing Loss, And Neurodegeneration)
IGFALS, MPV17, MTHFR, SOD1 (Navajo Neurohepatopathy)
SLC25A13 (Perinatal Jaundice Due To Inspissated Bile Syndrome)
IL3 (Acute Endocarditis)
DSP, HLA-DRB1, IDH1, IDH2, RBM45 (Diffuse Infiltrative Lymphocytosis Syndrome; A syndrome that occurs in human immunodeficiency virus (HIV) positive patients, which is accompanied by decreased kidney function. The spectrum of kidney involvement includes acute or chronic kidney disease, primarily tubular proteinuria and dense lymphocytic tubulointerstitial infiltrates predominantly composed of CD8 T cells. (Human Disease Ontology, DOID_6677))
ACE, AQP4, ITPR2, OXT, UTS2 (Water Intoxication)

Collection: DisGeNET Gene-Disease Associations
